Phenotype: prostate gland inflammation
Species: Mus musculus
Database: Mouse Genome Informatics, Mammalian Phenotype annotations of single-gene genotypes
Description: local accumulation of fluid, plasma proteins, and leukocytes in the prostate
Identifier: MP:0003608
Synonyms: prostate inflammation; prostatitis
Parent terms: is a increased inflammatory response; is a abnormal prostate gland physiology

Genes whose perturbation gives this phenotype (7):
- Aire (autoimmune regulator): Aire<tm1.1Doi>/Aire<tm1.1Doi> PMID:16172259
- Eaf2 (ELL associated factor 2): Eaf2<tm1Zhow>/Eaf2<tm1Zhow> PMID:31229879
- Elac2 (elaC ribonuclease Z 2): Elac2<em1Afi>/Elac2<em1Afi> PMID:37093546
- Htr3a (5-hydroxytryptamine (serotonin) receptor 3A): Htr3a<tm1Ckn>/Htr3a<tm1Ckn> PMID:15201326
- Lhcgr (luteinizing hormone/choriogonadotropin receptor): Lhcgr<tm1Hht>/Lhcgr<tm1Hht> PMID:15514086
- Slc33a1 (solute carrier family 33 (acetyl-CoA transporter), member 1): Slc33a1<tm1.1Lpu>/Slc33a1<+> PMID:24828632
- Tmprss2 (transmembrane protease, serine 2): Tmprss2<tm2.1(ETV1)Sho>/Tmprss2<tm2.1(ETV1)Sho> PMID:23512661
